Compound: PD192153
Species: Homo sapiens
Database: Probes & Drugs

Targets (6):
- SCN5A (sodium voltage-gated channel alpha subunit 5): biochemical pActivity 4.4
- TACR2 (tachykinin receptor 2): biochemical pActivity 5.89
- CACNA1C (calcium voltage-gated channel subunit alpha1 C): biochemical pActivity 5.35
- KCNH2 (potassium voltage-gated channel subfamily H member 2): biochemical pActivity 5.92
- TACR3 (tachykinin receptor 3): biochemical pActivity 5.6
- TRPV4 (transient receptor potential cation channel subfamily V member 4): cellular pActivity 7.1
